Transcription factor: ZNF768 (zinc finger protein 768)
Species: Homo sapiens
Database: ChEA3 tissue library, all tissues
Content: genes co-expressed with the factor in samples of this tissue

Co-expressed genes (300):
BOP1, FBXL19, MAZ, PSMD3, KHSRP, U2AF2, TAOK2, CENPB, CLUH, EEF2, SCAF1, PRRC2A, P4HB, CARM1, SF3A2, MBD3, DVL1, TRIM28, ZNF598, MTA1, NELFB, UBE2M, MTHFD1L, SCRIB, RNF40,
BAG6, AKT1, INTS1, APH1A, ERF, ATXN2L, HNRNPUL1, PTPA, NACC1, NCAPH2, PRPF19, SMG5, PREB, SLC25A10, STRN4, SENP3, ZNF865, HNRNPL, BTBD2, PTBP1, BCL7B, UPF1, HDGF, SMARCD2, CNOT3,
LRRC14, REPIN1, ABHD17AP1, CHERP, ZNF205, PRKCSH, KDM5C, IRAK1, SLC29A2, GNB2, CBS, SLC2A4RG, EIF4G1, ATAD3A, ZNF777, IRF2BP1, SLC4A2, FBRSL1, MOGS, TRAF7, FBRS, AKT1S1, ANAPC2, LMNB2, AP3D1,
TMEM259, ZNF787, GPT, LONP1, INPPL1, PES1, NFE2L1, ACY3, RNF187, POLRMT, H2AX, CDK16, CSNK1E, EIF3B, SBF1, GANAB, DCAF15, CIZ1, DUS1L, KIF1C, SETD1A, GIPC1, H1-10, UBQLN4, RAVER1,
LRRC59, MAP2K2, SPINDOC, SDF4, MAGEA12, GTF3C1, SYMPK, ATP6V1E2, REXO1, MYBBP1A, DDX54, PPP6R1, RAB35, VARS1, PPP5C, STK11, PRR12, CAPNS1, ZNF703, RETSAT, RAC3, ANKRD52, SNRNP70, CTDNEP1, TUBGCP3,
TMEM250, CTB-50L17.10, PPP1R12C, CAPN15, PTMS, DHX37, GSK3A, GCN1, YBX1, ATN1, PIK3R2, HIRA, PPP1R14B, SSRP1, INCENP, CSNK1G2, LRP3, DNM2, IPO4, ESRRA, MGAT4B, GATAD2A, RUSF1, UBA1, ZNF282,
NOP9, PKN1, INO80E, SZRD1, THOP1, E2F1, ERO1A, HCFC1, NEURL4, ARFGAP1, STUB1, SLC39A7, ZBTB12, LRRC45, BLTP2, UBE2S, BSG, ZC3H7B, RPS2P5, ZMYND19, MLLT1, ALYREF, ATXN7L3, DAPK3, KLF16,
RANGAP1, B4GALT2, SH3GLB2, NCOR2, ADAM15, TBC1D9B, RAD23B, PLGRKT, CLPTM1, WIZ, DVL3, CIC, NOC2L, FOXA3, CDT1, GJD3, KIAA2013, CPSF1, PACSIN3, CDC42BPB, ISOC2, CEP170B, SLC41A3, USP19, PHRF1,
ILF3, CCAR2, SART1, RPS2, ASIC4, DAZAP1, SH2B1, TMUB1, SMIM2, LRP5, CANT1, FKBP4, OGFR, LRFN4, PIEZO1, ZNF358, GRINA, TAF15, SLC27A4, PTGES2, SUPT5H, EIF3C, PTPN23, USF2, SMPD4,
PCNX3, SLC1A5, NT5DC2, JADE2, LZTS2, TMEM129, PLXNB2, POM121, UBTF, CDC37, HDLBP, ACIN1, RAB1B, PKD1P1, SUPT6H, SREBF2, POLD1, ABCD1, CDC42EP1, MINK1, CLASRP, PRKACA, CDC34, SRRT, TCF3,
PFKL, XAB2, PPDPF, USP5, TRAP1, PRPF8, FLII, RBM42, ACTN4, FBXL6, ZNF707, LSM14B, RAI1, WDR5, EPHB4, DNAAF5, EPN1, FASTK, AP1B1, GIT1, KMT2B, CAMSAP3, ADRA2C, SCYL1, TNRC18,
AXIN1, SF1, MEN1, SMARCD1, RTCB, NUCB1, PPP1R16A, JAG2, PRELID1, TBC1D10B, DLST, CERS2, TMEM63B, MFN2, FBXW5, SEC61A1, TOMM40, GBA2, GPS1, RPL8, BCAR1, KLHL17, PRCC, NCLN, ZNF316
